Edocrine progenitor cell, Gut
Mus musculus, CellMarker 2.0

Papers: ISX-29 manipulates endocrine progenitor fate revealing conserved intestinal lineages in mouse and human organoids. Molecular metabolism 2020 (PMID 32180555)
Tissue: Gut
Condition: normal

Marker genes (4):
- Chgb (chromogranin B): experiment (PMID 32180555)
- Hmgn3 (high mobility group nucleosomal binding domain 3): experiment (PMID 32180555)
- Cited2 (Cbp/p300-interacting transactivator, with Glu/Asp-rich carboxy-terminal domain, 2): experiment (PMID 32180555)
- Tac1 (tachykinin 1): experiment (PMID 32180555)
